Disease: hyperprolactinemia
Species: Danio rerio
Database: Alliance of Genome Resources disease annotations
Description: An acquired metabolic disease that has material basis in the presence of abnormally-high levels of prolactin in the blood.
Identifier: DOID:12700
Synonyms: HPRL; Hyperprolactinaemia; hyperprolactinemias; Inappropriate Prolactin Secretion; Inappropriate Prolactin Secretion Syndrome; pregnancy-related A-G syndrome
Parent terms: is a acquired metabolic disease; is a hyperpituitarism
Evidence codes: IEA electronic annotation

Associated genes (15):
- prlrb (prolactin receptor b): implicated via orthology, IEA based on PRLR (Hsa)
- abcc3 (ATP-binding cassette, sub-family C (CFTR/MRP), member 3): marker via orthology, IEA based on Abcc3 (Rno)
- pgr (progesterone receptor): implicated via orthology, IEA based on PGR (Hsa)
- th (tyrosine hydroxylase): marker via orthology, IEA based on Th (Rno)
- slc6a3 (solute carrier family 6 member 3): marker via orthology, IEA based on Slc6a3 (Rno)
- srd5a1 (steroid-5-alpha-reductase, alpha polypeptide 1 (3-oxo-5 alpha-steroid delta 4-dehydrogenase alpha 1)): marker via orthology, IEA based on Srd5a1 (Rno)
- prlra (prolactin receptor a): implicated via orthology, IEA based on PRLR (Hsa)
- hsd3b2 (hydroxy-delta-5-steroid dehydrogenase, 3 beta- and steroid delta-isomerase 2): marker via orthology, IEA based on Hsd3b1 (Rno), Hsd3b2 (Rno)
- srd5a2a (steroid-5-alpha-reductase, alpha polypeptide 2a): marker via orthology, IEA based on Srd5a2 (Rno)
- gdnfb (glial cell derived neurotrophic factor b): implicated via orthology, IEA based on Gdnf (Rno)
- prl2 (prolactin 2): marker via orthology, IEA based on Prl (Rno)
- drd2a (dopamine receptor D2a): marker via orthology, IEA based on Drd2 (Rno)
- gdnfa (glial cell derived neurotrophic factor a): implicated via orthology, IEA based on Gdnf (Rno)
- drd2b (dopamine receptor D2b): marker via orthology, IEA based on Drd2 (Rno)
- srd5a2b (steroid-5-alpha-reductase, alpha polypeptide 2b): marker via orthology, IEA based on Srd5a2 (Rno)
